# GO0031572 g2 m transition dna damage checkpoint

Organism: Mus musculus
Source: miEAA, miRWalk GO mature

microRNAs (12):
mmu-miR-124-3p mmu-miR-17-5p mmu-miR-181a-5p mmu-miR-183-5p mmu-miR-195a-5p mmu-miR-26a-5p mmu-miR-297a-5p mmu-miR-301b-3p mmu-miR-340-5p mmu-miR-34b-5p mmu-miR-362-5p mmu-miR-425-5p
